PMC3960249-pone.0092447.s005.xlsx-UP-regulated-Unnamed 1
Homo sapiens, Enrichr library Rummagene signatures

Study: PMC3960249
Set type: gene sets mined from supplementary tables of open-access papers
Resource: https://rummagene.com/

Labelled up (227):
FAM107A, RND1, ENO2, PDE2A, DNAJC22, SNX9, MFRP, ADM, MOCS1, MSC, PFKL, CLP1, FARSA, SLC2A6, MMP1, TMPPE, GIGYF1, SLC67A1, RPP30, MEP1B, CCL8, PCDHB11, RNF19B, TDRKH, SIGIRR,
SRMS, DGAT1, SMAD6, HSPA14, SLC16A3, RPL23A, PSMD14, RAB37, RBAK, CCDC174, THEM6, TUBA1C, VPS26B, SAP30L, NOC3L, FADS2, PIP4P1, NLRP3, CCL11, POLR3D, VPS37B, SLC46A3, AURKB, NDNF, NAPRT,
VNN1, CSF3, KRT80, LIG1, CENPM, ALG8, GPR37, MATCAP1, SNX11, PTGR1, KCNE4, RDH5, BIRC5, MOSPD3, NCAPD2, GCSH, SMG9, MTCH2, PTPRF, FKBP8, MYBPH, CA4, GRK6, MYBL2, REL,
MMP13, SULT2B1, GPR84, POLR1E, L3HYPDH, SLC25A11, FABP2, FADD, KIFC1, MRPS6, S100A9, GTF2H2C, TOPAZ1, RHBG, KIF2C, GJA4, TIMM50, TDRD6, ASPHD1, MRPS5, GSC, MAPK3, TMBIM6, ELF3, TLE5,
IER5L, CDC20, AP1S1, UBE2L3, ACVRL1, EXOC7, FGF11, S100A13, NHLRC3, CDC45, FAM3A, RPS6KB2, CCL27, GTF2H2, CHI3L1, IBSP, HAUS5, TRIM2, MMP3, ERP44, STAC, C1R, SOD2, NFE2, SLC37A2,
FBP1, H1-2, CABP1, CH25H, CTDSP1, REXO1, MPP2, DDOST, LIX1L, ICOS, RHOH, RRAD, DPH5, NADK2, ARHGEF16, SPARCL1, SFRP1, GET4, SLC26A8, CDK18, TP53I13, FUNDC2, HAND1, WDR12, VCP,
NDRG2, PHB1, IL1B, HMG20B, TIMM13, UNC93A, TOM1, C1QTNF5, MMP9, LIM2, SPATA20, ZFAND2A, PCDHB12, FBXO25, MT2A, SRD5A3, HMGA1, CLEC3B, RNMT, ANKRD55, MBP, TAF11, FAAH, SDS, ZNF771,
ADRM1, TPRG1, DCUN1D3, TMEM43, SUMO1, SAYSD1, CHTF18, EMID1, E2F1, RPRM, ZFP64, VEGFD, SELPLG, GMFG, PCOLCE, ZNF322, SPON2, PCTP, ABCD1, CCL13, GDPGP1, POC1A, GOT2, ATP6V1A, RAD23B,
CCL2, KCNK12, IQGAP3, TOMM70, SCNN1A, MYOZ3, TSPAN2, GTF2H2C_2, TMEM217B, CDC6, HSD17B1, CTF1, TMEM217, WSB2, MCM5, ENKD1, PDZD11, MT1X, MRPL33, CD74, KYAT1, STC1, TCN2, CLDN6, ACAD9,
ASCC1, UBE2L5
